AT3G52440 binding targets (part 1 of 3)
Arabidopsis thaliana, Plant Cistrome DAP-seq (O'Malley et al. 2016)

Family: C2C2dof
Product: Dof-type zinc finger DNA-binding family protein
GEO sample: GSM1925172
Assay: DAP-seq on PCR-amplified, unmethylated leaf genomic DNA
Peaks: 24177
Target rule: peak summit from 1,000 bp upstream to 200 bp downstream of the gene start

Genes with a peak near their start (8116):
3BETAHSD/D1, 3xHMG-box1, 4CL1, 4CL8, A/N-InvB, AAC1, AAC2, AACT1, AAE11, AAE12, AAE13, AAE16, AAE17, AAE18, AAP3, AAP7, AARE, AATP1, ABA4, ABC1, ABCA7, ABCB1, ABCB11, ABCB12, ABCB15,
ABCB19, ABCB27, ABCB28, ABCB6, ABCC11, ABCC3, ABCC4, ABCC5, ABCD1, ABCG1, ABCG10, ABCG11, ABCG14, ABCG18, ABCG21, ABCG22, ABCG23, ABCG25, ABCG3, ABCG42, ABCG5, ABCG6, ABCG9, ABCI14, ABCI9,
ABI1, ABI2, ABI3, ABIL2, ABO5, ACA1, ACA10, ACA2, ACBP1, ACBP2, ACBP3, ACD2, ACDO1, ACHT4, ACHT5, ACI1, ACL, ACL5, ACLB-1, ACO1, ACR1, ACR11, ACR4, ACR8, ACS,
ACS11, ACS2, ACS7, ACS8, ACT1, ACT12, ACT8, ACT9, ACX5, ACYB-2, ADC2, ADCL, ADF1, ADF10, ADF5, ADG1, ADNT1, ADR1, ADR1-L2, ADS1, ADS2, ADT2, AER, AFB4, AFB5,
AFP2, AGAL1, AGAL2, AGB1, AGC1.7, AGC2-1, AGD1, AGD13, AGD2, AGD6, AGD8, AGD9, AGF2, AGG3, AGL103, AGL13, AGL14, AGL15, AGL18, AGL21, AGL23, AGL24, AGL28, AGL33, AGL34,
AGL55, AGL56, AGL6, AGL61, AGL62, AGL65, AGL66, AGL71, AGL78, AGL85, AGL86, AGL90, AGL95, AGO10, AGO3, AGO9, AGP1, AGP10, AGP23, AGP24, AGP27, AGP31, AGP9, AGT3, AHG1,
AHL18, AHL22, AHP2, AHP3, AHP4, AIF1, AIG2, AIG2L, AIL7, AILP1, AIM1, AIP2, AIR3, AIRP2, AKINBETA1, AL2, AL4, AL5, AL7, ALB3, ALDH10A8, ALDH2B4, ALDH3H1, ALDH3I1, ALE1,
ALG12, ALIS1, ALL1, ALMT12, ALMT9, ALN, alpha-ADR, ALPHA-SNAP1, AMT1;2, AMT2, AMY2, AMY3, ANAC087, ANL2, ANN6, ANNAT2, ANNAT4, ANNAT7, ANTR2, ANX1, ANX2, AO, AOAT2, AOC2, AOS,
AOX2, AP2, AP3, AP4.3A, APC2, APC8, APG2, APG3, APG7, APG9, APK1A, APK2B, APK3, APL4, APO1, APO4, APR2, APRL6, APRR2, APS1, APS2, APT4, AQI, AR192, AR401,
ARA-2, ARA4, ARA6, ARAB-1, ARABIDILLO-1, ARABIDILLO-2, ARAC9, ARASP, ARC3, ARCK1, ARD3, AREB3, ARF10, ARF11, ARF16, ARF17, ARF19, ARF2, ARF23, ARF3, ARF4, ARF9, ARFB1A, ARGAH1, ARI10,
ARI15, ARI8, ARI9, ARIA, ARK3, ARL2, ARLA1C, ARO1, ARO4, ARP1, ARPC1A, ARR11, ARR15, ARR7, ARSK1, AS1, ASA1, ASD2, ASE2, ASE3, ASF1B, ASG5, ASG8, ASHH1, ASHH4,
ASIL2, ASN2, ASP1, ASY3, AT-HSFA7B, AT-HSFB2B, AT-P4H-1, AT1G01073, AT1G01080, AT1G01240, AT1G01305, AT1G01390, AT1G01500, AT1G01570, AT1G01660, AT1G01710, AT1G01830, AT1G01840, AT1G01930, AT1G01940, AT1G02020, AT1G02040, AT1G02070, AT1G02074, AT1G02110,
AT1G02150, AT1G02260, AT1G02290, AT1G02300, AT1G02320, AT1G02360, AT1G02370, AT1G02380, AT1G02391, AT1G02470, AT1G02610, AT1G02620, AT1G02660, AT1G02710, AT1G02740, AT1G02760, AT1G02952, AT1G03040, AT1G03050, AT1G03280, AT1G03320, AT1G03370, AT1G03440, AT1G03457, AT1G03540,
AT1G03560, AT1G03590, AT1G03620, AT1G03720, AT1G03730, AT1G03743, AT1G03746, AT1G03760, AT1G03820, AT1G03920, AT1G04000, AT1G04030, AT1G04090, AT1G04171, AT1G04290, AT1G04330, AT1G04340, AT1G04350, AT1G04430, AT1G04500, AT1G04501, AT1G04555, AT1G04684, AT1G04880, AT1G04890,
AT1G04990, AT1G05060, AT1G05140, AT1G05280, AT1G05310, AT1G05320, AT1G05330, AT1G05340, AT1G05370, AT1G05520, AT1G05540, AT1G05550, AT1G05577, AT1G05640, AT1G05650, AT1G05670, AT1G05675, AT1G05710, AT1G05805, AT1G05910, AT1G05920, AT1G05950, AT1G06020, AT1G06050, AT1G06060,
AT1G06100, AT1G06137, AT1G06148, AT1G06149, AT1G06210, AT1G06340, AT1G06360, AT1G06440, AT1G06450, AT1G06475, AT1G06550, AT1G06560, AT1G06590, AT1G06610, AT1G06620, AT1G06690, AT1G06700, AT1G06810, AT1G06840, AT1G06880, AT1G06890, AT1G06900, AT1G07030, AT1G07040, AT1G07120,
AT1G07128, AT1G07135, AT1G07200, AT1G07210, AT1G07220, AT1G07280, AT1G07300, AT1G07380, AT1G07473, AT1G07476, AT1G07480, AT1G07520, AT1G07580, AT1G07650, AT1G07680, AT1G07700, AT1G07705, AT1G07710, AT1G07760, AT1G07850, AT1G07870, AT1G08035, AT1G08050, AT1G08165, AT1G08315,
AT1G08670, AT1G08710, AT1G08760, AT1G08890, AT1G08940, AT1G09040, AT1G09245, AT1G09250, AT1G09290, AT1G09300, AT1G09320, AT1G09400, AT1G09410, AT1G09460, AT1G09470, AT1G09480, AT1G09500, AT1G09510, AT1G09550, AT1G09575, AT1G09580, AT1G09625, AT1G09645, AT1G09710, AT1G09812,
AT1G09880, AT1G09980, AT1G10020, AT1G10095, AT1G10120, AT1G10530, AT1G10610, AT1G10717, AT1G10750, AT1G10780, AT1G10790, AT1G10990, AT1G11030, AT1G11060, AT1G11070, AT1G11090, AT1G11112, AT1G11120, AT1G11160, AT1G11170, AT1G11175, AT1G11185, AT1G11210, AT1G11220, AT1G11270,
AT1G11362, AT1G11370, AT1G11380, AT1G11550, AT1G11710, AT1G11730, AT1G11820, AT1G11925, AT1G11940, AT1G11960, AT1G11970, AT1G11990, AT1G12000, AT1G12050, AT1G12070, AT1G12120, AT1G12130, AT1G12170, AT1G12180, AT1G12190, AT1G12380, AT1G12423, AT1G12440, AT1G12490, AT1G12600,
AT1G12660, AT1G12665, AT1G12760, AT1G12805, AT1G12810, AT1G12930, AT1G13000, AT1G13010, AT1G13040, AT1G13195, AT1G13200, AT1G13230, AT1G13380, AT1G13470, AT1G13480, AT1G13485, AT1G13570, AT1G13605, AT1G13607, AT1G13630, AT1G13635, AT1G13670, AT1G13920, AT1G13930, AT1G13940,
AT1G14010, AT1G14020, AT1G14040, AT1G14180, AT1G14200, AT1G14205, AT1G14330, AT1G14340, AT1G14390, AT1G14460, AT1G14470, AT1G14480, AT1G14518, AT1G14580, AT1G14600, AT1G14630, AT1G14686, AT1G14688, AT1G14755, AT1G14770, AT1G14820, AT1G14910, AT1G14950, AT1G14990, AT1G15060,
AT1G15090, AT1G15240, AT1G15330, AT1G15350, AT1G15370, AT1G15420, AT1G15430, AT1G15450, AT1G15640, AT1G15650, AT1G15670, AT1G15730, AT1G15740, AT1G15757, AT1G15760, AT1G15790, AT1G15850, AT1G15860, AT1G15885, AT1G15970, AT1G16022, AT1G16170, AT1G16210, AT1G16220, AT1G16310,
AT1G16430, AT1G16500, AT1G16515, AT1G16520, AT1G16570, AT1G16630, AT1G16635, AT1G16640, AT1G16650, AT1G16670, AT1G16680, AT1G16750, AT1G16760, AT1G16870, AT1G16940, AT1G17145, AT1G17150, AT1G17230, AT1G17300, AT1G17340, AT1G17360, AT1G17500, AT1G17570, AT1G17600, AT1G17610,
AT1G17665, AT1G17744, AT1G17780, AT1G17930, AT1G17960, AT1G18070, AT1G18090, AT1G18210, AT1G18270, AT1G18280, AT1G18290, AT1G18340, AT1G18382, AT1G18460, AT1G18470, AT1G18610, AT1G18660, AT1G18720, AT1G18740, AT1G18745, AT1G18770, AT1G18773, AT1G18810, AT1G18871, AT1G18950,
AT1G19000, AT1G19010, AT1G19086, AT1G19160, AT1G19170, AT1G19320, AT1G19330, AT1G19340, AT1G19370, AT1G19430, AT1G19480, AT1G19530, AT1G19540, AT1G19600, AT1G19930, AT1G19970, AT1G20120, AT1G20135, AT1G20210, AT1G20220, AT1G20270, AT1G20280, AT1G20360, AT1G20380, AT1G20500,
AT1G20530, AT1G20550, AT1G20670, AT1G20680, AT1G20735, AT1G20750, AT1G20760, AT1G20800, AT1G20810, AT1G20823, AT1G20870, AT1G20890, AT1G20910, AT1G20940, AT1G20970, AT1G21000, AT1G21090, AT1G21140, AT1G21200, AT1G21326, AT1G21327, AT1G21350, AT1G21475, AT1G21500, AT1G21510,
AT1G21520, AT1G21528, AT1G21530, AT1G21660, AT1G21740, AT1G21800, AT1G21810, AT1G21830, AT1G21835, AT1G21960, AT1G21975, AT1G21990, AT1G22010, AT1G22060, AT1G22065, AT1G22110, AT1G22160, AT1G22170, AT1G22180, AT1G22190, AT1G22230, AT1G22320, AT1G22330, AT1G22410, AT1G22420,
AT1G22440, AT1G22490, AT1G22600, AT1G22610, AT1G22700, AT1G22810, AT1G22830, AT1G22882, AT1G23000, AT1G23030, AT1G23050, AT1G23070, AT1G23130, AT1G23149, AT1G23150, AT1G23180, AT1G23201, AT1G23270, AT1G23440, AT1G23450, AT1G23520, AT1G23530, AT1G23700, AT1G23910, AT1G23940,
AT1G24000, AT1G24030, AT1G24090, AT1G24095, AT1G24130, AT1G24148, AT1G24210, AT1G24300, AT1G24320, AT1G24330, AT1G24388, AT1G24420, AT1G24570, AT1G24577, AT1G24600, AT1G24620, AT1G24650, AT1G24735, AT1G25230, AT1G25300, AT1G25320, AT1G25472, AT1G25500, AT1G25530, AT1G25570,
AT1G26180, AT1G26190, AT1G26235, AT1G26450, AT1G26460, AT1G26540, AT1G26550, AT1G26558, AT1G26590, AT1G26610, AT1G26680, AT1G26720, AT1G26730, AT1G26761, AT1G26790, AT1G26796, AT1G26798, AT1G26850, AT1G26930, AT1G27050, AT1G27100, AT1G27135, AT1G27150, AT1G27170, AT1G27190,
AT1G27200, AT1G27220, AT1G27240, AT1G27250, AT1G27290, AT1G27330, AT1G27385, AT1G27420, AT1G27565, AT1G27595, AT1G27670, AT1G27690, AT1G27752, AT1G27890, AT1G27900, AT1G28000, AT1G28007, AT1G28030, AT1G28060, AT1G28080, AT1G28090, AT1G28100, AT1G28120, AT1G28160, AT1G28190,
AT1G28305, AT1G28306, AT1G28395, AT1G28400, AT1G28500, AT1G28570, AT1G28630, AT1G28710, AT1G28740, AT1G28750, AT1G28760, AT1G29010, AT1G29160, AT1G29240, AT1G29290, AT1G29320, AT1G29357, AT1G29370, AT1G29380, AT1G29560, AT1G29620, AT1G29640, AT1G29660, AT1G29670, AT1G29730,
AT1G29785, AT1G29790, AT1G29810, AT1G29820, AT1G29850, AT1G29950, AT1G29951, AT1G29952, AT1G29965, AT1G29980, AT1G30016, AT1G30050, AT1G30080, AT1G30170, AT1G30250, AT1G30550, AT1G30600, AT1G30660, AT1G30740, AT1G30780, AT1G30860, AT1G30910, AT1G30972, AT1G31240, AT1G31250,
AT1G31258, AT1G31310, AT1G31319, AT1G31410, AT1G31430, AT1G31440, AT1G31550, AT1G31772, AT1G31850, AT1G31910, AT1G31940, AT1G32020, AT1G32030, AT1G32090, AT1G32140, AT1G32172, AT1G32280, AT1G32360, AT1G32415, AT1G32460, AT1G32470, AT1G32670, AT1G32720, AT1G32740, AT1G32780,
AT1G32860, AT1G32928, AT1G32930, AT1G33050, AT1G33100, AT1G33110, AT1G33250, AT1G33340, AT1G33440, AT1G33475, AT1G33480, AT1G33607, AT1G33610, AT1G33680, AT1G33710, AT1G33790, AT1G33830, AT1G33840, AT1G33900, AT1G33910, AT1G33950, AT1G34010, AT1G34030, AT1G34150, AT1G34320,
AT1G34420, AT1G34440, AT1G34560, AT1G34575, AT1G34640, AT1G35150, AT1G35190, AT1G35255, AT1G35350, AT1G35375, AT1G35490, AT1G35537, AT1G35625, AT1G36070, AT1G36095, AT1G36100, AT1G36230, AT1G36240, AT1G36350, AT1G36622, AT1G36920, AT1G36925, AT1G36942, AT1G36950, AT1G42440,
AT1G42980, AT1G43000, AT1G43010, AT1G43145, AT1G43624, AT1G43666, AT1G43690, AT1G43810, AT1G43910, AT1G44020, AT1G44120, AT1G44160, AT1G44542, AT1G44608, AT1G44740, AT1G44790, AT1G44890, AT1G45010, AT1G45150, AT1G45170, AT1G45180, AT1G45230, AT1G45332, AT1G45403, AT1G46840,
AT1G47271, AT1G47278, AT1G47300, AT1G47317, AT1G47330, AT1G47340, AT1G47370, AT1G47390, AT1G47395, AT1G47450, AT1G47497, AT1G47670, AT1G47680, AT1G47740, AT1G47765, AT1G47780, AT1G47900, AT1G47915, AT1G47920, AT1G47970, AT1G48040, AT1G48070, AT1G48080, AT1G48090, AT1G48190,
AT1G48195, AT1G48200, AT1G48210, AT1G48220, AT1G48400, AT1G48510, AT1G48530, AT1G48540, AT1G48570, AT1G48610, AT1G48670, AT1G48730, AT1G48745, AT1G48750, AT1G48830, AT1G48840, AT1G48900, AT1G49032, AT1G49050, AT1G49170, AT1G49200, AT1G49230, AT1G49260, AT1G49310, AT1G49360,
AT1G49405, AT1G49470, AT1G49475, AT1G49560, AT1G49580, AT1G49610, AT1G49790, AT1G49840, AT1G49850, AT1G49960, AT1G49990, AT1G50020, AT1G50040, AT1G50060, AT1G50080, AT1G50100, AT1G50110, AT1G50325, AT1G50380, AT1G50470, AT1G50570, AT1G50603, AT1G50660, AT1G50690, AT1G50691,
AT1G50730, AT1G50750, AT1G50820, AT1G50830, AT1G50950, AT1G50980, AT1G51110, AT1G51130, AT1G51200, AT1G51290, AT1G51300, AT1G51340, AT1G51350, AT1G51355, AT1G51405, AT1G51480, AT1G51520, AT1G51538, AT1G51570, AT1G51580, AT1G51645, AT1G51720, AT1G51730, AT1G51805, AT1G51820,
AT1G51823, AT1G51890, AT1G51970, AT1G52060, AT1G52110, AT1G52140, AT1G52320, AT1G52342, AT1G52350, AT1G52360, AT1G52540, AT1G52565, AT1G52695, AT1G52820, AT1G52900, AT1G53010, AT1G53023, AT1G53030, AT1G53035, AT1G53039, AT1G53040, AT1G53050, AT1G53060, AT1G53070, AT1G53120,
AT1G53163, AT1G53282, AT1G53285, AT1G53290, AT1G53325, AT1G53330, AT1G53345, AT1G53400, AT1G53430, AT1G53625, AT1G53633, AT1G53635, AT1G53660, AT1G53705, AT1G53780, AT1G53785, AT1G53790, AT1G53980, AT1G54020, AT1G54240, AT1G54310, AT1G54440, AT1G54460, AT1G54775, AT1G54790,
AT1G54820, AT1G54980, AT1G55160, AT1G55170, AT1G55200, AT1G55210, AT1G55265, AT1G55270, AT1G55360, AT1G55380, AT1G55475, AT1G55525, AT1G55530, AT1G55550, AT1G55590, AT1G55650, AT1G55680, AT1G55800, AT1G55840, AT1G55950, AT1G55960, AT1G56210, AT1G56230, AT1G56385, AT1G56400,
AT1G56415, AT1G56418, AT1G56553, AT1G56620, AT1G56660, AT1G57540, AT1G57610, AT1G57700, AT1G57710, AT1G57720, AT1G57775, AT1G57790, AT1G57830, AT1G57850, AT1G58007, AT1G58060, AT1G58070, AT1G58090, AT1G58110, AT1G58242, AT1G58280, AT1G58400, AT1G58410, AT1G58590, AT1G58602,
AT1G59453, AT1G59550, AT1G59630, AT1G59660, AT1G59690, AT1G59710, AT1G59780, AT1G59790, AT1G59833, AT1G60010, AT1G60060, AT1G60070, AT1G60130, AT1G60160, AT1G60230, AT1G60610, AT1G60640, AT1G60680, AT1G60783, AT1G60820, AT1G60890, AT1G60900, AT1G60990, AT1G61080, AT1G61090,
AT1G61095, AT1G61105, AT1G61165, AT1G61170, AT1G61180, AT1G61200, AT1G61240, AT1G61270, AT1G61310, AT1G61320, AT1G61350, AT1G61370, AT1G61400, AT1G61420, AT1G61500, AT1G61600, AT1G61730, AT1G61750, AT1G61760, AT1G61840, AT1G61890, AT1G61920, AT1G61980, AT1G62030, AT1G62045,
AT1G62050, AT1G62060, AT1G62070, AT1G62085, AT1G62170, AT1G62181, AT1G62210, AT1G62220, AT1G62250, AT1G62270, AT1G62305, AT1G62310, AT1G62350, AT1G62420, AT1G62500, AT1G62660, AT1G62690, AT1G62870, AT1G62880, AT1G63070, AT1G63080, AT1G63105, AT1G63110, AT1G63220, AT1G63230,
AT1G63240, AT1G63290, AT1G63295, AT1G63300, AT1G63410, AT1G63430, AT1G63480, AT1G63510, AT1G63520, AT1G63570, AT1G63580, AT1G63660, AT1G63720, AT1G63730, AT1G63740, AT1G63810, AT1G63820, AT1G63830, AT1G63855, AT1G63950, AT1G63960, AT1G64050, AT1G64140, AT1G64142, AT1G64180,
AT1G64195, AT1G64235, AT1G64290, AT1G64300, AT1G64330, AT1G64355, AT1G64580, AT1G64610, AT1G64620, AT1G64625, AT1G64700, AT1G64760, AT1G64830, AT1G64840, AT1G64910, AT1G64920, AT1G65010, AT1G65032, AT1G65160, AT1G65240, AT1G65250, AT1G65342, AT1G65481, AT1G65483, AT1G65510,
AT1G65570, AT1G65690, AT1G65710, AT1G65720, AT1G65780, AT1G65810, AT1G65830, AT1G65845, AT1G65850, AT1G65920, AT1G66020, AT1G66070, AT1G66173, AT1G66235, AT1G66360, AT1G66420, AT1G66450, AT1G66460, AT1G66490, AT1G66500, AT1G66610, AT1G66620, AT1G66720, AT1G66760, AT1G66855,
AT1G66860, AT1G66900, AT1G67050, AT1G67120, AT1G67170, AT1G67190, AT1G67238, AT1G67270, AT1G67310, AT1G67325, AT1G67330, AT1G67340, AT1G67350, AT1G67360, AT1G67530, AT1G67623, AT1G67640, AT1G67650, AT1G67660, AT1G67720, AT1G67780, AT1G67800, AT1G67880, AT1G68070, AT1G68160,
AT1G68220, AT1G68238, AT1G68330, AT1G68380, AT1G68390, AT1G68400, AT1G68430, AT1G68470, AT1G68552, AT1G68568, AT1G68585, AT1G68710, AT1G68810, AT1G68920, AT1G68935, AT1G68960, AT1G68970, AT1G68980, AT1G69030, AT1G69170, AT1G69250, AT1G69252, AT1G69290, AT1G69360, AT1G69420,
AT1G69485, AT1G69520, AT1G69570, AT1G69572, AT1G69580, AT1G69587, AT1G69610, AT1G69660, AT1G69790, AT1G69800, AT1G69818, AT1G69825, AT1G69900, AT1G69910, AT1G69990, AT1G70030, AT1G70040, AT1G70110, AT1G70120, AT1G70130, AT1G70150, AT1G70200, AT1G70209, AT1G70250, AT1G70340,
AT1G70380, AT1G70390, AT1G70400, AT1G70470, AT1G70480, AT1G70581, AT1G70740, AT1G70780, AT1G70782, AT1G70870, AT1G70944, AT1G70960, AT1G70970, AT1G70985, AT1G70990, AT1G71000, AT1G71015, AT1G71020, AT1G71110, AT1G71300, AT1G71360, AT1G71420, AT1G71430, AT1G71680, AT1G71690,
AT1G71695, AT1G71700, AT1G71828, AT1G71866, AT1G71870, AT1G71900, AT1G72010, AT1G72110, AT1G72120, AT1G72140, AT1G72175, AT1G72210, AT1G72240, AT1G72416, AT1G72490, AT1G72570, AT1G72580, AT1G72590, AT1G72600, AT1G72700, AT1G72720, AT1G72790, AT1G72800, AT1G72860, AT1G72880,
AT1G72890, AT1G72960, AT1G73066, AT1G73110, AT1G73120, AT1G73130, AT1G73350, AT1G73380, AT1G73390, AT1G73400, AT1G73440, AT1G73610, AT1G73660, AT1G73760, AT1G73770, AT1G73850, AT1G73875, AT1G73900, AT1G74010, AT1G74050, AT1G74055, AT1G74120, AT1G74140, AT1G74150, AT1G74410,
AT1G74448, AT1G74450, AT1G74490, AT1G74510, AT1G74545, AT1G74630, AT1G74680, AT1G74790, AT1G74860, AT1G75060, AT1G75070, AT1G75230, AT1G75260, AT1G75295, AT1G75388, AT1G75400, AT1G75490, AT1G75717, AT1G75760, AT1G75800, AT1G75810, AT1G75890, AT1G75891, AT1G75980, AT1G76070,
AT1G76110, AT1G76120, AT1G76140, AT1G76170, AT1G76190, AT1G76230, AT1G76250, AT1G76270, AT1G76280, AT1G76290, AT1G76360, AT1G76380, AT1G76405, AT1G76440, AT1G76450, AT1G76460, AT1G76580, AT1G76590, AT1G76610, AT1G76620, AT1G76660, AT1G76700, AT1G76800, AT1G76870, AT1G76892,
AT1G76910, AT1G76994, AT1G77020, AT1G77040, AT1G77060, AT1G77122, AT1G77145, AT1G77150, AT1G77160, AT1G77290, AT1G77310, AT1G77400, AT1G77405, AT1G77460, AT1G77480, AT1G77500, AT1G77520, AT1G77525, AT1G77530, AT1G77550, AT1G77560, AT1G77570, AT1G77580, AT1G77655, AT1G77670,
AT1G77680, AT1G77750, AT1G77800, AT1G77810, AT1G77830, AT1G77840, AT1G77885, AT1G77890, AT1G77910, AT1G77940, AT1G78010, AT1G78110, AT1G78180, AT1G78250, AT1G78265, AT1G78450, AT1G78480, AT1G78500, AT1G78520, AT1G78530, AT1G78720, AT1G78810, AT1G78820, AT1G78865, AT1G78880,
AT1G78882, AT1G78890, AT1G79020, AT1G79030, AT1G79170, AT1G79260, AT1G79420, AT1G79470, AT1G79480, AT1G79520, AT1G79620, AT1G79640, AT1G79780, AT1G79870, AT1G79980, AT1G79990, AT1G80000, AT1G80120, AT1G80133, AT1G80140, AT1G80220, AT1G80245, AT1G80360, AT1G80450, AT1G80510,
AT1G80520, AT1G80540, AT1G80620, AT1G80630, AT1G80640, AT1G80690, AT1G80700, AT1G80810, AT1G80831, AT1G80870, AT1G80930, AT1G80940, AT1G80970, AT2G01023, AT2G01210, AT2G01275, AT2G01370, AT2G01410, AT2G01422, AT2G01460, AT2G01580, AT2G01680, AT2G01710, AT2G01780, AT2G01818,
AT2G01820, AT2G01913, AT2G01970, AT2G01990, AT2G02060, AT2G02290, AT2G02400, AT2G02410, AT2G02520, AT2G02550, AT2G02600, AT2G02650, AT2G02720, AT2G02870, AT2G02880, AT2G02890, AT2G02900, AT2G03000, AT2G03180, AT2G03250, AT2G03260, AT2G03270, AT2G03350, AT2G03410, AT2G03470,
AT2G03500, AT2G03505, AT2G03560, AT2G03570, AT2G03630, AT2G03740, AT2G03770, AT2G03780, AT2G03810, AT2G03931, AT2G03932, AT2G03933, AT2G03936, AT2G03937, AT2G03938, AT2G03955, AT2G04037, AT2G04045, AT2G04050, AT2G04070, AT2G04090, AT2G04230, AT2G04235, AT2G04305, AT2G04500,
AT2G04675, AT2G04740, AT2G04750, AT2G04910, AT2G04925, AT2G05050, AT2G05260, AT2G05270, AT2G05294, AT2G05330, AT2G05360, AT2G05400, AT2G05420, AT2G05500, AT2G05510, AT2G05540, AT2G05580, AT2G05645, AT2G05760, AT2G05786, AT2G05790, AT2G05830, AT2G05910, AT2G05914, AT2G05920,
AT2G06420, AT2G06562, AT2G07042, AT2G07110, AT2G07190, AT2G07362, AT2G10020, AT2G10537, AT2G10550, AT2G10940, AT2G10965, AT2G10975, AT2G11620, AT2G12461, AT2G12557, AT2G12945, AT2G13295, AT2G13450, AT2G13463, AT2G13630, AT2G13720, AT2G13840, AT2G13900, AT2G14045, AT2G14060,
AT2G14070, AT2G14206, AT2G14270, AT2G14290, AT2G14690, AT2G14692, AT2G14810, AT2G14830, AT2G14870, AT2G14878, AT2G14900, AT2G15170, AT2G15185, AT2G15240, AT2G15270, AT2G15320, AT2G15325, AT2G15345, AT2G15440, AT2G15590, AT2G15610, AT2G15730, AT2G15760, AT2G15830, AT2G15980,
AT2G16018, AT2G16019, AT2G16020, AT2G16050, AT2G16200, AT2G16210, AT2G16220, AT2G16230, AT2G16240, AT2G16245, AT2G16250, AT2G16340, AT2G16360, AT2G16385, AT2G16405, AT2G16575, AT2G16592, AT2G16750, AT2G16880, AT2G16881, AT2G16955, AT2G16980, AT2G17036, AT2G17050, AT2G17080,
AT2G17110, AT2G17140, AT2G17305, AT2G17320, AT2G17540, AT2G17650, AT2G17723, AT2G17760, AT2G17845, AT2G17860, AT2G17880, AT2G17960, AT2G17990, AT2G18070, AT2G18140, AT2G18150, AT2G18162, AT2G18180, AT2G18190, AT2G18193, AT2G18240, AT2G18360, AT2G18370, AT2G18400, AT2G18410,
AT2G18530, AT2G18570, AT2G18590, AT2G18600, AT2G18630, AT2G18670, AT2G18750, AT2G18770, AT2G18780, AT2G18876, AT2G18890, AT2G18910, AT2G18920, AT2G18930, AT2G18938, AT2G19010, AT2G19080, AT2G19120, AT2G19210, AT2G19290, AT2G19300, AT2G19310, AT2G19320, AT2G19350, AT2G19360,
AT2G19400, AT2G19420, AT2G19440, AT2G19540, AT2G19572, AT2G19582, AT2G19660, AT2G19700, AT2G19710, AT2G19790, AT2G19796, AT2G19802, AT2G19850, AT2G19970, AT2G20030, AT2G20050, AT2G20060, AT2G20080, AT2G20100, AT2G20142, AT2G20170, AT2G20320, AT2G20450, AT2G20515, AT2G20550,
AT2G20595, AT2G20597, AT2G20613, AT2G20620, AT2G20625, AT2G20650, AT2G20721, AT2G20722, AT2G20723, AT2G20725, AT2G20740, AT2G20780, AT2G20784, AT2G20805, AT2G20835, AT2G20940, AT2G20950, AT2G21080, AT2G21130, AT2G21188, AT2G21190, AT2G21195, AT2G21210, AT2G21300, AT2G21550,
AT2G21640, AT2G21655, AT2G21670, AT2G21680, AT2G21860, AT2G21920, AT2G22050, AT2G22070, AT2G22145, AT2G22160, AT2G22201, AT2G22270, AT2G22280, AT2G22345, AT2G22426, AT2G22460, AT2G22482, AT2G22520, AT2G22600, AT2G22660, AT2G22730, AT2G22760, AT2G22795, AT2G22900, AT2G22930,
AT2G22941, AT2G23070, AT2G23118, AT2G23120, AT2G23142, AT2G23160, AT2G23321, AT2G23360, AT2G23440, AT2G23520, AT2G23530, AT2G23672, AT2G23680, AT2G23700, AT2G23780, AT2G23790, AT2G23890, AT2G23940, AT2G23950, AT2G24020, AT2G24030, AT2G24040, AT2G24060, AT2G24140, AT2G24230,
AT2G24310, AT2G24330, AT2G24410, AT2G24420, AT2G24440, AT2G24470, AT2G24480, AT2G24513, AT2G24545, AT2G24617, AT2G24696, AT2G24700, AT2G24755, AT2G24800, AT2G24810, AT2G24880, AT2G24945, AT2G24950, AT2G24990, AT2G25070, AT2G25220, AT2G25250, AT2G25320, AT2G25330, AT2G25360,
AT2G25430, AT2G25460, AT2G25480, AT2G25565, AT2G25590, AT2G25625, AT2G25650, AT2G25670, AT2G25690, AT2G25780, AT2G25790, AT2G25830, AT2G25920, AT2G25970, AT2G26030, AT2G26050, AT2G26160, AT2G26230, AT2G26267, AT2G26270, AT2G26340, AT2G26380, AT2G26390, AT2G26440, AT2G26511,
AT2G26520, AT2G26600, AT2G26680, AT2G26692, AT2G26695, AT2G26730, AT2G26800, AT2G26860, AT2G27090, AT2G27130, AT2G27140, AT2G27228, AT2G27270, AT2G27280, AT2G27310, AT2G27340, AT2G27402, AT2G27420, AT2G27500, AT2G27505, AT2G27520, AT2G27650, AT2G27680, AT2G27700, AT2G27710,
AT2G27730, AT2G27740, AT2G27850, AT2G28080, AT2G28085, AT2G28105, AT2G28120, AT2G28140, AT2G28150, AT2G28270, AT2G28310, AT2G28315, AT2G28320, AT2G28330, AT2G28400, AT2G28401, AT2G28410, AT2G28480, AT2G28580, AT2G28590, AT2G28660, AT2G28710, AT2G28770, AT2G28810, AT2G28870,
AT2G29320, AT2G29520, AT2G29790, AT2G29810, AT2G29860, AT2G29995, AT2G30020, AT2G30050, AT2G30090, AT2G30115, AT2G30160, AT2G30220, AT2G30350, AT2G30362, AT2G30450, AT2G30460, AT2G30540, AT2G30600, AT2G30615, AT2G30620, AT2G30650, AT2G30690, AT2G30700, AT2G30710, AT2G30740,
AT2G30890, AT2G30933, AT2G30940, AT2G30942, AT2G30960, AT2G30984, AT2G30990, AT2G31110, AT2G31141, AT2G31210, AT2G31271, AT2G31335, AT2G31370, AT2G31432, AT2G31480, AT2G31490, AT2G31540, AT2G31590, AT2G31820, AT2G31920, AT2G31930, AT2G31940, AT2G32000, AT2G32050, AT2G32090,
AT2G32110, AT2G32190, AT2G32210, AT2G32235, AT2G32240, AT2G32275, AT2G32280, AT2G32295, AT2G32310, AT2G32315, AT2G32487, AT2G32520, AT2G32630, AT2G32710, AT2G32730, AT2G32785, AT2G32788, AT2G32820, AT2G32850, AT2G32885, AT2G33090, AT2G33170, AT2G33180, AT2G33320, AT2G33360,
AT2G33400, AT2G33435, AT2G33490, AT2G33509, AT2G33520, AT2G33620, AT2G33830, AT2G33840, AT2G34000, AT2G34080, AT2G34110, AT2G34123, AT2G34140, AT2G34150, AT2G34186, AT2G34190, AT2G34200, AT2G34280, AT2G34290, AT2G34320, AT2G34340, AT2G34350, AT2G34380, AT2G34400, AT2G34540,
AT2G34585, AT2G34620, AT2G34655, AT2G34670, AT2G34730, AT2G34810, AT2G34890, AT2G34950, AT2G35130, AT2G35155, AT2G35170, AT2G35280, AT2G35360, AT2G35390, AT2G35540, AT2G35580, AT2G35585, AT2G35680, AT2G35733, AT2G35736, AT2G35810, AT2G35820, AT2G35880, AT2G35970, AT2G36290,
AT2G36295, AT2G36340, AT2G36355, AT2G36410, AT2G36500, AT2G36520, AT2G36550, AT2G36570, AT2G36600, AT2G36632, AT2G36710, AT2G36724, AT2G36780, AT2G36792, AT2G36854, AT2G36881, AT2G36885, AT2G36916, AT2G36950, AT2G37030, AT2G37100, AT2G37150, AT2G37160, AT2G37200, AT2G37220,
AT2G37290, AT2G37362, AT2G37420, AT2G37435, AT2G37440, AT2G37520, AT2G37530, AT2G37540, AT2G37555, AT2G37600, AT2G37810, AT2G37820, AT2G37900, AT2G37910, AT2G37930, AT2G37975, AT2G38090, AT2G38150, AT2G38240, AT2G38250, AT2G38300, AT2G38304, AT2G38370, AT2G38410, AT2G38420,
AT2G38510, AT2G38610, AT2G38660, AT2G38680, AT2G38800, AT2G38920, AT2G38970, AT2G38995, AT2G39240, AT2G39260, AT2G39270, AT2G39280, AT2G39300, AT2G39320, AT2G39390, AT2G39400, AT2G39410, AT2G39540, AT2G39710, AT2G39790, AT2G39795, AT2G39851, AT2G39855, AT2G39860, AT2G39870,
AT2G39950, AT2G39980, AT2G40081, AT2G40095, AT2G40110, AT2G40116, AT2G40120, AT2G40205, AT2G40230, AT2G40233, AT2G40240, AT2G40270, AT2G40290, AT2G40360, AT2G40390, AT2G40400, AT2G40435, AT2G40440, AT2G40480, AT2G40500, AT2G40520, AT2G40530, AT2G40620, AT2G40630, AT2G40650,
AT2G40720, AT2G40815, AT2G40820, AT2G40910, AT2G40935, AT2G41060, AT2G41225, AT2G41231, AT2G41233, AT2G41250, AT2G41330, AT2G41451, AT2G41550, AT2G41620, AT2G41640, AT2G41800, AT2G41820, AT2G41835, AT2G41905, AT2G41910, AT2G41960, AT2G41980, AT2G42030, AT2G42040, AT2G42080,
AT2G42100, AT2G42320, AT2G42340, AT2G42350, AT2G42360, AT2G42560, AT2G42640, AT2G42650, AT2G42690, AT2G42700, AT2G42720, AT2G42910, AT2G42970, AT2G42975, AT2G43018, AT2G43090, AT2G43120, AT2G43160, AT2G43260, AT2G43320, AT2G43340, AT2G43371, AT2G43420, AT2G43440, AT2G43445,
AT2G43730, AT2G43760, AT2G43795, AT2G43945, AT2G43990, AT2G44000, AT2G44070, AT2G44130, AT2G44210, AT2G44220, AT2G44250, AT2G44280, AT2G44290, AT2G44300, AT2G44304, AT2G44310, AT2G44360, AT2G44430, AT2G44581, AT2G44660, AT2G44670, AT2G44760, AT2G44770, AT2G44800, AT2G45126,
AT2G45161, AT2G45300, AT2G45340, AT2G45360, AT2G45460, AT2G45540, AT2G45590, AT2G45750, AT2G45820, AT2G45850, AT2G46100, AT2G46200, AT2G46220, AT2G46250, AT2G46380, AT2G46455, AT2G46460, AT2G46493, AT2G46494, AT2G46550, AT2G46600, AT2G46630, AT2G46735, AT2G46787, AT2G46890,
AT2G46900, AT2G46910, AT2G47020, AT2G47120, AT2G47200, AT2G47210, AT2G47250, AT2G47280, AT2G47390, AT2G47500, AT2G47670, AT2G47790, AT2G47960, AT2G48020, AT2G48030, AT2G48075, AT2G48080, AT2G48090, AT2G48100, AT3G01060, AT3G01175, AT3G01185, AT3G01310, AT3G01325, AT3G01380,
AT3G01435, AT3G01450, AT3G01490, AT3G01660, AT3G01690, AT3G01710, AT3G01750, AT3G01810, AT3G01870, AT3G01880, AT3G01920, AT3G01960, AT3G02070, AT3G02120, AT3G02160, AT3G02220, AT3G02250, AT3G02290, AT3G02300, AT3G02360, AT3G02370, AT3G02400, AT3G02480, AT3G02490, AT3G02500,
AT3G02510, AT3G02560, AT3G02620, AT3G02700, AT3G02710, AT3G02770, AT3G02880, AT3G02910, AT3G03000, AT3G03010, AT3G03020, AT3G03100, AT3G03240, AT3G03270, AT3G03272, AT3G03280, AT3G03350, AT3G03440, AT3G03460, AT3G03510, AT3G03550, AT3G03700, AT3G03726, AT3G03770, AT3G03828,
AT3G03880, AT3G03930, AT3G03940, AT3G04000, AT3G04040, AT3G04050, AT3G04170, AT3G04300, AT3G04350, AT3G04545, AT3G04550, AT3G04590, AT3G04600, AT3G04700, AT3G04732, AT3G04860, AT3G04960, AT3G05050, AT3G05110, AT3G05220, AT3G05320, AT3G05327, AT3G05410, AT3G05450, AT3G05460
